Organism: Homo sapiens
Source: Probes & Drugs

Targets (4):
- PARP1 (poly(ADP-ribose) polymerase 1): biochemical pActivity 4.95
- TNKS (tankyrase): biochemical pActivity 7.03
- TNKS2 (tankyrase 2): biochemical pActivity 6.79
- WNT3A (Wnt family member 3A): cellular pActivity 5.85

Compound: PD119250
